Organism: Homo sapiens
Source: Enrichr library ARCHS4 Kinases Coexp
Set type: genes whose expression correlates most with the named gene across public RNA-seq samples
Resource: http://amp.pharm.mssm.edu/archs4

Genes (299):
ABC13-47488600E17.1, AC013264.1, ACAP2, ADCY7, ADGRE3, ADGRE5, ADIPOR1, AGO4, AKAP13, AKNA, ALOX5, ANKRD13A, ANKRD44, AOAH, AP000769.1, APAF1, APBB1IP, APOL6, ARAP1, ARAP2, ARHGAP15, ARHGAP25, ARHGAP26, ARHGAP30, ARHGAP45,
ARHGAP9, ARHGEF1, ATM, ATP11B, ATP2A3, BACH1, BCL11B, BCL2, BTG1, BTLA, BTN3A1, BTN3A3, CARD11, CARD8, CARINH, CASP4, CASP8, CCDC88B, CCDC88C, CD247, CD28, CD3E, CD48, CD5, CD53,
CD6, CDC42SE1, CELF2, CFLAR, CLEC12A, CLEC2D, CLEC7A, CORO1A, CPPED1, CR1, CSF2RB, CSK, CTB-133G6.1, CTD-2207O23.3, CTSS, CYBB, CYLD, CYTH1, CYTH4, CYTIP, DAPP1, DDX17, DDX60L, DEF6, DENND1C,
DENND3, DOCK10, DOCK11, DOCK2, DOCK8, DOK2, DPEP2, DPYD, E2F3P1, ELF1, EMB, EPB41, ERBIN, ERN1, ETS1, EVI2A, EVI2B, FAM133DP, FCGR2C, FGD3, FGL2, FGR, FLI1, FMNL1, FNBP1,
FPR2, FYB1, GBP2, GBP5, GCA, GIMAP1, GIMAP4, GIMAP5, GIMAP6, GIMAP8, GMIP, GOLGA5P1, GPCPD1, GPR174, GPR65, GPSM3, GVINP1, HCLS1, HECA, HLA-B, HLA-E, IFI16, IGF2R, IKZF1, IKZF3,
IL10RA, IL16, IL17RA, IL6R, IL7R, INPP4A, INPP5D, IPCEF1, IQGAP1, IRF1, ITGA4, ITGAL, ITK, ITSN2, JADE2, JAK1, JAK2, JAK3, JAML, KAT6A, KCNA3, KDM7A, KIAA0040, KLF13, LCP1,
LCP2, LILRA1, LITAF, LNPEP, LRRK2, LY75, LYN, LYST, MAP3K1, MARCHF8, MARF1, MBNL1, MBNL3, MCL1, MCTP2, MEFV, MNDA, MOB3A, MORC3, MPEG1, MTND5P24, MX2, MXD1, MYCBP2, MYO1F,
MYO1G, NCF2, NCKAP1L, NHSL2, NIBAN1, NLRC3, NLRC4, NLRC5, NLRP1, NOD2, OGFRL1, OGT, P2RY10, P2RY13, PARP14, PARP8, PARVG, PATL2, PCNX1, PELI1, PIK3CD, PIK3CG, PIK3R5, PLCB2, PLEKHA2,
PLXNC1, PPM1M, PREX1, PRKCB, PRKCH, PSD4, PSTPIP1, PTK2B, PTPN22, PTPN6, PTPRJ, RASA3, RASAL3, RASGRP1, RASGRP2, RASSF2, RASSF3, RASSF5, RBBP8P1, RBL2, RCSD1, RESF1, RICTOR, RIPOR2, RNF149,
RNF169, RNF213, RP11-1094M14.8, RP11-564A8.8, RP11-686D22.10, RUNX3, SAMD9, SAMD9L, SAMHD1, SASH3, SELL, SEMA4D, SETX, SIRPB2, SLC12A6, SLFN5, SMAP2, SMCHD1, SNRK, SNX20, SORL1, SP100, SP110, SP140, SPATA20P1,
SPG11, SSH2, STARD5, STAT6, STK10, STK17B, STK38, STX11, SUN2, SYK, SYNE3, TAGAP, TAP1, TBC1D10C, TCF7, TCP11L2, TEP1, TEPSIN, THEMIS2, TLR1, TLR2, TLR4, TLR6, TLR8, TMC6,
TMC8, TMEM154, TMEM71, TNFRSF10C, TNFRSF14, TRAF3IP3, TRANK1, TRAPPC10, TRIM22, TRIM38, TUT7, TXNIP, UBA52P5, USP15, UTRN, VAV1, VCPIP1, VNN2, VPS13C, WAS, WIPF1, XPO6, ZAP70, ZNF831

Set: STK4 human kinase ARCHS4 coexpression
